# adenine transmembrane transporter activity

Organism: Arabidopsis thaliana
Source: Gene Ontology annotations
Aspect: molecular function
Evidence codes: IBA biological aspect of ancestor; IDA direct assay

Enables the transfer of adenine, 6-aminopurine, from one side of a membrane to the other.

Genes annotated directly (2):
- NAT12 (nucleobase-ascorbate transporter 12): enables, IDA PMID:25135661; IBA
- PDE135 (Xanthine/uracil permease family protein): enables, IDA PMID:25135661; IBA

Identifier: GO:0015207
Parent terms: is a purine nucleobase transmembrane transporter activity
